# stationary phase viability unaffected by micafungin

Organism: Schizosaccharomyces pombe
Source: PomBase single-locus phenotype annotations

A cell population phenotype in which the proportion of cells in the population remains viable after entering stationary phase does not change in the presence of micafungin. Normally, wild-type cell populations survive longer in the presence of micafungin than in its absence.

Genes whose perturbation gives this phenotype (1):
- pmk1 (MAP kinase Pmk1): pmk1delta (deletion, cell growth assay) PMID:31601154

Identifier: FYPO:0007172
Synonyms: loss of stationary phase viability extension in presence of micafungin
Parent terms: is a cell population phenotype; is a abnormal phenotype
